Gene set: Ceroid lipofuscinosis neuronal 1
Species: Homo sapiens
Database: Enrichr library Rare Diseases AutoRIF Gene Lists
Set type: genes associated with a disease
Resource: https://amp.pharm.mssm.edu/geneshot/

Genes (252):
ABCA4, ABO, ABR, ADA, AFP, AGA, AIF1, AKT1, ANXA2, APOE, APP, ARC, ARF1, ARHGAP21, ARSB, ARSG, ASL, ATF6, ATP13A2, BACE1, BAD, BCL2, BCL2L1, BEST1, BID,
BNIP3, BTG2, C19orf12, C2, C9orf72, CA1, CA2, CA3, CAP1, CASP1, CASP3, CASP8, CASP9, CAV2, CBS, CCK, CCL2, CCN1, CD14, CD4, CD68, CDC42, CEL, CERS1, CERS2,
CERS6, CHRNA7, CISD2, CLC, CLCN3, CLCN6, CLCN7, CLN3, CLN5, CLN6, CLN8, CLNK, CNTF, COIL, COL11A2, COL9A2, CRB1, CRMP1, CSTB, CTNS, CTSD, CTSF, CTSH, CYBA, DAP,
DBH, DDIT3, DENND2B, DERL1, DHX9, DMD, DNAJC13, DNAJC5, DNAJC6, DNMT1, DUSP2, EOMES, EPM2A, ERG, F12, F2, FA2H, FBXO7, FGG, FOS, FTL, GAL, GALE, GALNS, GAP43,
GBA1, GEM, GFAP, GGA3, GLI2, GM2A, GPI, GRN, GRP, GUSB, GZMB, H2AZ1, H3-3A, HES1, HES5, HEXA, HEXB, HEY1, HPR, HPRT1, HRAS, IDUA, IFT81, IGF2R, IGFBP3,
IL1RN, IL4R, INS, KCTD7, LACRT, LAMP1, LAMP2, LGALS1, LRP1, LYZ, M6PR, MAL, MALL, MAP1B, MARCO, MARS1, MBP, MECP2, MFSD8, MPEG1, MT-ATP6, MTOR, MYC, MYCBP2, MYH10,
NAGLU, NBR1, NEFM, NOTCH1, NOTCH2, NPC1, NPS, NR4A1, NUCLEOLIN, OPTN, PALM, PARP1, PDC, PGC, PGD, PINK1, PKD1, PKD2, PLA2G2A, PLA2G2C, PLA2G6, POLE, POU4F1, PPT1, PPT2,
PRKN, PRPF6, PSAP, PSEN1, PSEN2, PTP4A2, PTPRF, PTPRN, PTTG1, RAG1, RAPGEF1, REN, RHO, RHOA, RLF, RPE, RPL7, RPS6KA1, S100B, SCN1A, SCN8A, SCP2, SCT, SEL1L, SERPINA1,
SETX, SGSH, SIRT1, SLC1A2, SLC1A3, SLC22A12, SLC2A1, SLC2A9, SMN1, SMN2, SMPD1, SNAP23, SNAP25, SOCS3, SOD1, SPG11, SPG7, SPIB, SPN, SPPL2B, SPPL3, SQSTM1, SRC, SRI, SRM,
STXBP1, SV2A, TERT, TFEB, THADA, TLR4, TMEM106B, TNF, TOX, TP53, TPM3, TPP1, TRAF2, TRIO, TRPM1, TSC2, TYR, UBC, UBQLN2, UCP1, UQCRC2, VCAM1, VDAC1, VIM, VPS4B,
WFS1, ZFYVE26
